Set: PANITUMUMAB
Species: Homo sapiens
Database: Harmonizome dataset DGIdb Drug Targets 2026
Link: https://dgidb.org/results?searchType=drug&searchTerms=PANITUMUMAB
Set type: drug
Association: protein-drug associations by data aggregation and curation
Measurement: association by data aggregation

Genes (19):
- BTC (betacellulin)
- EREG (epiregulin)
- NRG2 (neuregulin 2)
- BRAF (B-Raf proto-oncogene, serine/threonine kinase)
- AREG (amphiregulin)
- KRAS (KRas proto-oncogene, GTPase)
- TGFA (transforming growth factor alpha)
- HBEGF (heparin binding EGF like growth factor)
- NRG3 (neuregulin 3)
- NRAS (NRAS proto-oncogene, GTPase)
- MAP2K1 (mitogen-activated protein kinase kinase 1)
- CDKN2A (cyclin dependent kinase inhibitor 2A)
- EGFR (epidermal growth factor receptor)
- PTEN (phosphatase and tensin homolog)
- HRAS (HRas proto-oncogene, GTPase)
- NRG1 (neuregulin 1)
- MET (MET proto-oncogene, receptor tyrosine kinase)
- PIK3CA (phosphatidylinositol-4,5-bisphosphate 3-kinase catalytic subunit alpha)
- TP53 (tumor protein p53)
